negative regulation of protein autoubiquitination
Macaca mulatta, Gene Ontology annotations

Any process that stops, prevents or reduces the frequency, rate or extent of protein autoubiquitination.

Identifier: GO:1905524
Synonyms: down regulation of protein auto-ubiquitination; down regulation of protein auto-ubiquitinylation; down regulation of protein autoubiquitination; down regulation of protein autoubiquitinylation; down regulation of protein self-ubiquitination; down regulation of protein self-ubiquitinylation
Parent terms: is a negative regulation of protein ubiquitination; is a regulation of protein autoubiquitination
Regulates: negatively regulates protein autoubiquitination
Aspect: biological process
Evidence codes: IEA electronic annotation

Genes annotated directly (2):
- MARCHF7 (membrane associated ring-CH-type finger 7): involved in, IEA
- TAF1 (TATA-box binding protein associated factor 1): involved in, IEA
